Set: Midline lethal granuloma
Species: Homo sapiens
Database: Enrichr library Rare Diseases AutoRIF ARCHS4 Predictions
Set type: genes associated with a disease
Resource: https://amp.pharm.mssm.edu/geneshot/

Genes (200):
CD37, HCLS1, PPP1R18, RASGRP2, TGFB1, TCIRG1, CCDC88B, SIPA1, DENND1C, TCF7, LITAF, HLA-B, LGALS9, MYO9B, NLRC5, LAPTM5, RASSF5, HLA-A, RFTN1, TAGAP, CRTC2, NCF4, PCED1B, GPSM3, CD3E,
SP110, ARHGEF1, IL16, SP140, NOP53, SHKBP1, ARHGAP45, PLEKHO2, IKZF1, ISG20, STK10, PRKCD, IL4R, TNFRSF1B, TAP1, GNAI2, PLEKHO1, CYTH1, SELPLG, ARHGAP27, COTL1, CYBA, PILRA, TYK2, TNIP1,
RIN3, GRK2, MGAT1, KLF13, ADCY7, BTG1, TRADD, XXBAC-BPG246D15.9, MAN2B1, LPXN, ARAP1, DENND2D, LRCH4, TRAF1, MYO1F, TRAC, LCP2, CARD11, TFEB, OSCAR, ARPC1B, SEPTIN1, PTPN6, INPP5D, AKNA,
ARHGAP4, SASH3, CD6, WIPF1, TRAF3IP3, STAT6, NCF1C, LILRB1, RAC2, GIMAP5, ARRB2, NCF1B, MAP4K1, PSD4, LILRB2, RHOG, VASP, PTK2B, LCP1, TNFAIP8, PARP10, PSTPIP1, ICAM3, RNF166, GMIP,
CCDC88C, ADGRE5, NCKAP1L, NFKB2, FGR, FGD3, EFHD2, NCF1, IL10RA, PPM1M, FCMR, DOCK8, IL2RG, GBP2, PTPRCAP, LCK, PRKCH, CCND3, IRF5, VAV1, CORO7, CD53, WAS, HLA-C, VSIR,
DOCK2, TMC8, ARHGAP25, JAK3, PIK3CD, KLF2, ZAP70, SUN2, DPEP2, DOK2, UBALD2, MOB3A, APBB1IP, ARPC4, MYO1G, IRF9, RELB, RUNX3, PIK3R5, IL21R, HVCN1, DEF6, GIMAP1-GIMAP5, PARVG, ADAM8,
FNBP1, SH3BP1, CORO1A, UNC93B1, SPI1, SMAP2, FERMT3, TRBC2, CYBC1, ACAP1, TMC6, RGS14, FMNL1, RASA3, EHD1, ETS1, STXBP2, ALOX5, RPS6KA1, ARHGAP9, CCDC69, HLA-DRB1, CSK, LSP1, DOK3,
HCK, P2RY8, CYTH4, ARID5A, ITGAL, CD48, TBC1D10C, MYD88, P2RY10, LIMD2, RASAL3, GRK6, TNFRSF14, SLC15A3, ARHGAP30, CARMIL2, THEMIS2, RAPGEF1, PLCB2, EVL, CDC42SE1, ATP2A3, HLA-E, IRF1, CD247
